# INSOMNIA

Organism: Homo sapiens
Source: Enrichr library GWAS Catalog 2025
Set type: genes mapped to variants associated with a trait
Resource: https://www.ebi.ac.uk/gwas

Genes (28):
- HEXIM1 (HEXIM P-TEFb complex subunit 1)
- IL15 (interleukin 15)
- SLC2A13 (solute carrier family 2 member 13)
- FOXP2 (forkhead box P2)
- ZNF616 (zinc finger protein 616)
- WDR27 (WD repeat domain 27)
- MDGA2 (MAM domain containing glycosylphosphatidylinositol anchor 2)
- CACNA1D (calcium voltage-gated channel subunit alpha1 D)
- ENPP6 (ectonucleotide pyrophosphatase/phosphodiesterase 6)
- CYLC1 (cylicin 1)
- ARHGEF10L (Rho guanine nucleotide exchange factor 10 like)
- ANO6 (anoctamin 6)
- WDR17 (WD repeat domain 17)
- CEP152 (centrosomal protein 152)
- PSMC3 (proteasome 26S subunit, ATPase 3)
- PCDH9 (protocadherin 9)
- SATB2 (SATB homeobox 2)
- LIN28B (lin-28 RNA binding posttranscriptional regulator B)
- ACBD4 (acyl-CoA binding domain containing 4)
- MEIS1 (Meis homeobox 1)
- NTF3 (neurotrophin 3)
- TMEM132E (transmembrane protein 132E)
- MSRA (methionine sulfoxide reductase A)
- RFX3 (regulatory factor X3)
- ZNF841 (zinc finger protein 841)
- ADCK5 (aarF domain containing kinase 5)
- TGFBI (transforming growth factor beta induced)
- CNIH2 (cornichon family AMPA receptor auxiliary protein 2)
